Organism: Homo sapiens
Source: Gene Ontology annotations
Aspect: biological process
Evidence codes: ISS sequence or structural similarity

Genes annotated directly (1):
- GIT1 (GIT ArfGAP 1): involved in, ISS

GO term: intramembranous ossification
Direct ossification that occurs within mesenchyme or an accumulation of relatively unspecialized cells.
Identifier: GO:0001957
Parent terms: is a direct ossification
